# DEXIBUPROFEN

Organism: Homo sapiens
Source: Probes & Drugs

Targets (18):
- BLM (BLM RecQ like helicase): biochemical pActivity 8.55
- CXCR1 (C-X-C motif chemokine receptor 1): biochemical pActivity 7.0
- PMP22 (peripheral myelin protein 22): biochemical pActivity 4.07
- AKR1C2 (aldo-keto reductase family 1 member C2): cellular pActivity 4.37
- PTGS1 (prostaglandin-endoperoxide synthase 1): inhibitor; biochemical pActivity 5.58; cellular pActivity 7.0
- THBD (thrombomodulin): modulator
- TSHR (thyroid stimulating hormone receptor): biochemical pActivity 5.6
- AKR1C3 (aldo-keto reductase family 1 member C3): cellular pActivity 4.49
- CXCR2 (C-X-C motif chemokine receptor 2): biochemical pActivity 7.0
- PTGS2 (prostaglandin-endoperoxide synthase 2): inhibitor; biochemical pActivity 5.61; cellular pActivity 6.14
- LMNA (lamin A/C): biochemical pActivity 5.6
- CFTR (CF transmembrane conductance regulator): inhibitor
- CYP2C9 (cytochrome P450 family 2 subfamily C member 9): biochemical pActivity 4.5
- PLAT (plasminogen activator, tissue type): modulator
- NFO: biochemical pActivity 6.6
- PPARG (peroxisome proliferator activated receptor gamma): activator
- FABP2 (fatty acid binding protein 2): binding agent
- BCL2 (BCL2 apoptosis regulator): negative modulator
